# Hedgehog signaling complex

Organism: Xenopus tropicalis
Source: Gene Ontology annotations
Aspect: cellular component
Evidence codes: IEA electronic annotation

A multiprotein complex that binds microtubules in a Hedgehog-dependent manner, and is required for signal transduction by members of the Hedgehog family of proteins. The core components of the complex are the serine/threonine protein kinase Fused, the kinesin motor protein Costal2 (Cos2), and a zinc finger transcription factor (Gli family members in humans, and Cubitus interruptus (Ci) in Drosophila).

Genes annotated directly (1):
- gli1 (GLI family zinc finger 1): part of, IEA

Identifier: GO:0035301
Synonyms: Hedgehog signalling complex; HSC
Parent terms: is a intracellular protein-containing complex
